Gene set: abnormal sinoatrial node conduction
Species: Mus musculus (genes given as human orthologs)
Database: Harmonizome dataset MPO Gene-Phenotype Associations
Description: anomaly in the generation or transfer of electrical impulses that trigger contraction of the atria and ventricles (Mammalian Phenotype Ontology, MP_0006142)
Link: http://www.informatics.jax.org/searches/Phat.cgi?id=MP:0006142
Set type: phenotype
Association: gene-phenotype associations from phenotyping studies of knockout mice
Measurement: association by various assays depending on phenotype

Genes (28):
KCNQ1, CAMK2D, GNB5, ANK2, GJA5, CACNA1D, MIR208A, KL, POPDC1, MMP7, AKAP10, GJA1, DMD, IGHMBP2, TBX5, CACNA1G, SP4, RGS6, TBX3, IDUA, HCN4, LMNA, NUP155, SCN5A, SLC2A8,
HOPX, HCN2, POPDC2
